Organism: Homo sapiens
Source: MSigDB 2026.2.Hs, GO molecular function

Members (5):
SULT1E1, SULT2A1, SULT1A1, SULT2B1, SULT1C4

Gene set: GOMF_STEROID_SULFOTRANSFERASE_ACTIVITY
steroid sulfotransferase activity
Exact source: GO:0050294
